immunodeficiency-centromeric instability-facial anomalies syndrome 3
Mus musculus, Alliance of Genome Resources disease annotations

An immunodeficiency-centromeric instability-facial anomalies syndrome characterized by autosomal recessive inheritance, recurrent infections in childhood and variable dysmorphic facial features that has material basis in homozygous mutation in the CDCA7 gene on chromosome 2q31.

Identifier: DOID:0090010
Synonyms: CDCA7-related condition; ICF3; ICF syndrome 3
Parent terms: is a immunodeficiency-centromeric instability-facial anomalies syndrome
Evidence codes: IEA electronic annotation

Associated genes (1):
- Cdca7 (cell division cycle associated 7): implicated via orthology, IEA based on CDCA7 (Hsa)
